# HEMOSTATIC FACTORS AND HEMATOLOGICAL PHENOTYPES

Organism: Homo sapiens
Source: Enrichr library GWAS Catalog 2025
Set type: genes mapped to variants associated with a trait
Resource: https://www.ebi.ac.uk/gwas

Genes (20):
EDEM2, OR9G4, LRFN5, OR10J1, LHPP, F5, MYH15, GSS, CD82, PROCR, TAB2, OR9G1, ANKRD30A, MDGA2, PCGF3, OR10J5, SUDS3, NEGR1, OR5AP2, OR5AR1
